Organism: Danio rerio
Source: Alliance of Genome Resources disease annotations
Evidence codes: IEA electronic annotation

Associated genes (1):
- efemp1 (EGF-like fibulin extracellular matrix protein 1): implicated via orthology, IEA based on EFEMP1 (Hsa), Efemp1 (Mmu) | marker via orthology, IEA based on EFEMP1 (Hsa)

Disease: Doyne honeycomb retinal dystrophy
A retinal drusen characterized by yellow-white deposits (drusen) that accumulate beneath the retinal pigment epithelium in the posterior pole of the eye in a honeycomb pattern and that has material basis in mutations in the EFEMP1 gene on chromosome 2p16.
Identifier: DOID:0060745
Synonyms: DHRD; Malattia Leventinese
Parent terms: is a autosomal dominant disease; is a optic disk drusen; is a retinal drusen
